Gene list: GOBP_GERM_CELL_PROLIFERATION
Species: Mus musculus
Database: MSigDB 2026.2.Mm, GO biological process
Description: germ cell proliferation
Exact source: GO:0036093

Members (12):
- Ptgdr2 (prostaglandin D2 receptor 2)
- Spink2 (serine peptidase inhibitor, Kazal type 2)
- Eif2s2 (eukaryotic translation initiation factor 2 subunit 2 beta)
- Dmrt1 (doublesex and mab-3 related transcription factor 1)
- Rspo1 (R-spondin 1)
- Larp7 (La ribonucleoprotein 7, transcriptional regulator)
- Src (src proto-oncogene, non-receptor tyrosine kinase)
- Hpgds (hematopoietic prostaglandin D synthase)
- Ptgds (prostaglandin D2 synthase (brain))
- Cib1 (calcium and integrin binding 1)
- Il18 (interleukin 18)
- Prdx4 (peroxiredoxin 4)
